basophilic erythroblast
Danio rerio, ZFIN single-gene phenotypes, by affected structure or process

A nucleated immature erythrocyte, having cytoplasm generally similar to that of the earlier proerythroblast but sometimes even more basophilic, and usually regular in outline. The nucleus is still relatively large, but the chromatin strands are thicker and more deeply staining, giving a coarser appearance; the nucleoli have disappeared.

Identifier: ZFA:0005236
Synonyms: basophilic normoblast; early erythroblast; prorubricyte
Parent terms: is a erythroblast
Aspect: zebrafish anatomy

Genes whose perturbation gives this phenotype (4):
- alas2 (5'-aminolevulinate synthase 2): (increased size) alas2<ty121/ty121> ZDB-PUB-970210-27
- cbl (Cbl proto-oncogene): (increased amount) cbl<rj32/rj32> (TU) ZDB-PUB-150625-8
- ddx41 (DEAD-box helicase 41): (decreased amount) ddx41<sa14887/sa14887>; sd2Tg ZDB-PUB-210326-7
- hif1al (hypoxia inducible factor 1 subunit alpha, like): (decreased amount) hif1al<ihb20180620/ihb20180620> ZDB-PUB-201011-9; (decreased amount) hif1al<ihb20180621/ihb20180621> ZDB-PUB-201011-9; (increased amount) hif1al<ihb20180620/ihb20180620> ZDB-PUB-201011-9; 1 more
